Organism: Homo sapiens
Source: ChEA3 tissue library, pancreas
Content: genes co-expressed with the factor in samples of this tissue

Co-expressed genes (300):
IRS4, OR51I2, ANKRD30BL, SPANXA1, SPANXA2, PAGE1, XAGE2, CTC-295J13.3, OR51A10P, GU182351.6, RP6-24A23.6, RP11-108A14.2, CT45A3, OR52D1, SIAE, SPINK13, ALPI, PASD1, GAGE12H, FOLR1, RP11-430C1.2, RP1-107N3.1, STUM, CT45A10, AC002127.2,
OR11M1P, RP3-406C18.1, AC083875.2, DUX4L20, DUX4L22, DUX4L23, DUX4L24, RP11-248E9.4, NBPF6, HOXD13, AC104389.31, ST13P11, RP11-201O14.2, OR13K1P, ALPL, RP1-142F18.2, CDC27P1, PRG3, CHCHD4P5, OR51I1, H3C2, OR51Q1, CCN5, CT45A5, AC007064.25,
CLSPN, KRT43P, OR13H1, SMC1A, RP11-339F13.2, POLA1, SLC25A24P1, H2AC4, IFNWP15, GAGE12J, DNAJC2, DNAJC21, GPR151, SETP14, HOXA9, PZP, ELOA3BP, AC013444.1, RP11-777B9.5, PIEZO2, RP1-154J13.2, RBM15, H2AC16, RP11-211A18.1, RP11-213G2.1,
RP11-8L18.3, EIF5B, OR51J1, HOXD10, RPS16P5, MET, WNT10B, RP11-641D5.1, AC024067.1, H2AC21, H2AC19, ANP32B, RP11-384B12.3, PPEF1, CEP295, AC013410.1, ZNF280C, RP3-406C18.2, RP11-448N11.3, AC079781.5, H2BC17, H2AC20, RP11-750I4.2, DEPDC7, CENPF,
VHLL, GS1-54N10.1, HELLS, FAM204CP, KIF26A, CHML, POU4F1, YBX1, HECW1, OR4F5, SMARCC1, HMGB3P9, BAZ1B, KIF15, CTC-470E21.1, RP11-601H16.1, RNY4P13, HOXD11, AC127070.1, H2AC17, NME1P1, TICRR, TRPS1, SYF2P1, AC137675.1,
DOCK7, ZYG11A, CCDC34, FAM133A, MRE11, CPLANE1, AC021876.4, RP11-846F4.10, AC013439.4, RP11-39E3.4, PRPF40A, CCDC15, H3C15, H3C14, CYCSP11, MAP7D3, RP11-1275J23.3, RP11-315D13.1, BLM, ASPM, MORF4L1P4, SERBP1, CCAR1, NASP, HINT3,
RP11-673C5.1, RP4-609E1.2, H2AC14, KNTC1, H2AC12, RP5-935K16.2, RP11-261B23.1, ZGRF1, AP005901.1, RNF168, GNL3L, RP11-274M17.2, CEP128, NPM1P40, NDUFV3, OR4G4P, SSX1, RP11-173G21.1, PKNOX2, GPSM2, NPR1, BAZ1A, ESF1, RPL36A, RP5-1100E15.4,
CDK6, SNX2P2, RPL26, OR51M1, RP3-511B24.5, H2AC13, SNRPGP2, SLF1, UPF3B, QSER1, CENPE, H3C3, NUCLEOLIN, H1-3, KNL1, ZIC5, KRT26, GSTM3P2, CEP192, KIF20B, PSIP1, ZNF121, HNRNPA3P6, SMCHD1, MDN1,
OR51K1P, AC003989.4, AC104843.3, RP11-3J10.7, SPINK5, H2AC11, AC097721.1, POLQ, HPD, RP11-618P17.4, HUWE1, H2BC3, EXO1, RP11-96F8.1, CHAF1A, RP11-336F14.1, RPL24P7, CHD1, FOXF2, RP11-137J7.3, PSMD10P1, H2BC18, TCF7, H3C1, H4C11,
RP11-272L13.2, AC009302.2, RP11-471G13.5, FANCB, ZEB1, HBB, ATAD5, RP3-423B22.5, AC010970.2, H2BC13, FNBP1, SPECC1, ALMS1, SH3KBP1, WNK1, RP11-45D17.1, DDX50P2, H3C13, MTCO2P32, PRPF38B, ZBTB35, RTL3, RP11-471M2.4, LPL, NIPBL,
ZPR1, RP11-192M23.1, DDX46, KNOP1P2, TCEA1P2, RP11-283C24.2, TPM3P7, CASP8AP2, RP11-97N10.1, DIAPH3, RP5-1099C19.2, CTD-2228K2.2, HK2P1, ZNF724, RP1-169K13.3, RPL39P26, CEP83, FANCM, KRT18P62, DDX10, RP11-756D7.1, AC007919.18, CTC-788C1.2, LST1, BRCA2,
H2AC8, RP11-475E11.2, CCDC18, SMC3, SRGAP2D, RP11-466H18.1, MPHOSPH9, RP11-203P23.2, BEND4, CEP78, KMT2E, TTF2, CTC-432M15.3, CT45A6, RP11-361M4.1, MTCO1P8, NPR3, SRSF4, RP11-312A15.1, H3C8, RP11-449H3.3, CTC-451A6.5, SASS6, CTD-2553L13.7, DCAF8L2

Transcription factor: ZFHX3 (zinc finger homeobox 3)
